GO0051047 positive regulation of secretion
Homo sapiens, miEAA, miRWalk GO mature

microRNAs (5):
- hsa-miR-148b-3p
- hsa-miR-33a-5p
- hsa-miR-335-5p
- hsa-miR-218-5p
- hsa-miR-505-3p
